Organism: Homo sapiens
Source: Harmonizome dataset DISEASES Text-mining Gene-Disease Association Evidence Scores
Set type: disease
Association: gene-disease associations from automated text-mining of biomedical literature
Measurement: association by text-mining

Genes (13):
IGF1, SST, GHRH, GHRHR, AIP, GHSR, GHR, BTK, TSPO, GNAS, TSHB, DNTT, GAST

Gene set: growth hormone secreting pituitary adenoma
OMIM mapping confirmed by DO. [SN]. (Human Disease Ontology, DOID_6255)
